# Schaffer collateral - CA1 synapse (GO:0098685)

Organism: Homo sapiens
Source: miEAA, GO Annotations indirect mature

microRNAs (70):
- hsa-miR-100-3p
- hsa-miR-10a-5p
- hsa-miR-1225-3p
- hsa-miR-124-3p
- hsa-miR-1252-5p
- hsa-miR-1299
- hsa-miR-1321
- hsa-miR-1827
- hsa-miR-185-5p
- hsa-miR-18a-5p
- hsa-miR-196a-3p
- hsa-miR-197-3p
- hsa-miR-28-5p
- hsa-miR-3139
- hsa-miR-3141
- hsa-miR-3160-3p
- hsa-miR-3175
- hsa-miR-3202
- hsa-miR-335-3p
- hsa-miR-34a-5p
- hsa-miR-3612
- hsa-miR-3620-3p
- hsa-miR-376a-5p
- hsa-miR-4306
- hsa-miR-4496
- hsa-miR-4510
- hsa-miR-4533
- hsa-miR-4635
- hsa-miR-4644
- hsa-miR-4722-5p
- hsa-miR-4728-5p
- hsa-miR-4739
- hsa-miR-4743-5p
- hsa-miR-4756-5p
- hsa-miR-4762-3p
- hsa-miR-4768-3p
- hsa-miR-510-3p
- hsa-miR-5192
- hsa-miR-526b-5p
- hsa-miR-6125
- hsa-miR-6127
- hsa-miR-6128
- hsa-miR-6129
- hsa-miR-6130
- hsa-miR-6133
- hsa-miR-633
- hsa-miR-650
- hsa-miR-651-3p
- hsa-miR-6731-5p
- hsa-miR-6732-3p
- hsa-miR-6771-3p
- hsa-miR-6781-5p
- hsa-miR-6802-3p
- hsa-miR-6808-5p
- hsa-miR-6853-5p
- hsa-miR-6865-3p
- hsa-miR-6873-5p
- hsa-miR-6877-5p
- hsa-miR-6893-5p
- hsa-miR-708-5p
- hsa-miR-744-5p
- hsa-miR-8077
- hsa-miR-8084
- hsa-miR-8085
- hsa-miR-875-3p
- hsa-miR-877-3p
- hsa-miR-9-5p
- hsa-miR-92b-3p
- hsa-miR-93-3p
- hsa-miR-940
